T cell activation involved in immune response
Mus musculus, Gene Ontology annotations

The change in morphology and behavior of a mature or immature T cell resulting from exposure to a mitogen, cytokine, chemokine, cellular ligand, or an antigen for which it is specific, leading to the initiation or perpetuation of an immune response.

Identifier: GO:0002286
Parent terms: is a lymphocyte activation involved in immune response; is a T cell activation
Child terms with annotated genes: alpha-beta T cell activation involved in immune response (42); T cell activation via T cell receptor contact with antigen bound to MHC molecule on antigen presenting cell (8); T cell differentiation involved in immune response (44); T cell proliferation involved in immune response (5); cytotoxic T cell degranulation (5)
Aspect: biological process
Evidence codes: IBA biological aspect of ancestor; IDA direct assay; IEA electronic annotation; IGI genetic interaction; IMP mutant phenotype; ISO sequence orthology; ISS sequence or structural similarity

Genes annotated directly (7):
- Eif2ak4 (eukaryotic translation initiation factor 2 alpha kinase 4): involved in, IMP PMID:24310610
- Psen1 (presenilin 1): acts upstream of or within, IGI with Psen2 PMID:17698590 | involved in, IEA
- Ifna1 (interferon alpha 1): acts upstream of or within, IDA PMID:19130550 | involved in, IBA
- F2rl1 (F2R like trypsin receptor 1): involved in, IDA PMID:19845798
- Psen2 (presenilin 2): acts upstream of or within, IGI with Psen1 PMID:17698590 | involved in, IEA
- Mdk (midkine): involved in, IMP PMID:28183532
- Lcp1 (lymphocyte cytosolic protein 1): involved in, ISS; ISO

Genes annotated directly: involved in, IBA (21):
Cd74, Gm13275, Gm13271, Gm13283, Ifna9, Ifna15, Ifnab, Gm13276, Ifna11, Ifna13, Ifnk, Ifna2, Ifna4, Ifne, Ifna16, Ifna5, Ifna12, Ifna6, Ifna14, Ifnb1, Ifna7

Further genes annotated to more specific terms (64):
- Jak2 (Janus kinase 2)
- Il6ra (interleukin 6 receptor, alpha)
- Clec4d (C-type lectin domain family 4, member d)
- Entpd7 (ectonucleoside triphosphate diphosphohydrolase 7)
- Eomes (eomesodermin)
- Trp53 (transformation related protein 53)
- Il12a (interleukin 12a)
- Clec4e (C-type lectin domain family 4, member e)
- Il4 (interleukin 4)
- Sema6d (sema domain, transmembrane domain (TM), and cytoplasmic domain, (semaphorin) 6D)
- Rab27a (RAB27A, member RAS oncogene family)
- Ifng (interferon gamma)
- Irf4 (interferon regulatory factor 4)
- Nfkbiz (nuclear factor of kappa light polypeptide gene enhancer in B cells inhibitor, zeta)
- Mtor (mechanistic target of rapamycin kinase)
- Gadd45g (growth arrest and DNA-damage-inducible 45 gamma)
- Cdr2 (cerebellar degeneration-related 2)
- Fgl2 (fibrinogen-like protein 2)
- Rorc (RAR-related orphan receptor gamma)
- Tbx21 (T-box 21)
- Lef1 (lymphoid enhancer binding factor 1)
- Il6 (interleukin 6)
- Il10 (interleukin 10)
- Il12rb2 (interleukin 12 receptor, beta 2)
- Slfn2 (schlafen 2)
- Stat6 (signal transducer and activator of transcription 6)
- Bcl3 (B cell leukemia/lymphoma 3)
- Sema4a (sema domain, immunoglobulin domain (Ig), transmembrane domain (TM) and short cytoplasmic domain, (semaphorin) 4A)
- Itgal (integrin alpha L)
- Cracr2a (calcium release activated channel regulator 2A)
- Hmgb1 (high mobility group box 1)
- Trem2 (triggering receptor expressed on myeloid cells 2)
- Il12rb1 (interleukin 12 receptor, beta 1)
- Vamp8 (vesicle-associated membrane protein 8)
- Gata3 (GATA binding protein 3)
- Slc11a1 (solute carrier family 11 (proton-coupled divalent metal ion transporters), member 1)
- Spn (sialophorin)
- Stxbp2 (syntaxin binding protein 2)
- Tsc1 (TSC complex subunit 1)
- Ly9 (lymphocyte antigen 9)
- Tmem98 (transmembrane protein 98)
- Tnfsf18 (tumor necrosis factor (ligand) superfamily, member 18)
- Stat3 (signal transducer and activator of transcription 3)
- Tgfb1 (transforming growth factor, beta 1)
- Stx11 (syntaxin 11)
- Icam1 (intercellular adhesion molecule 1)
- Il12b (interleukin 12b)
- Stat4 (signal transducer and activator of transcription 4)
- Fcer1g (Fc receptor, IgE, high affinity I, gamma polypeptide)
- Myb (Myb proto-oncogene, transcription factor)
- Kmt2a (lysine (K)-specific methyltransferase 2A)
- Relb (Relb proto-oncogene, NFKB subunit)
- Rora (RAR-related orphan receptor alpha)
- Il18r1 (interleukin 18 receptor 1)
- Slamf6 (SLAM family member 6)
- H2-M3 (histocompatibility 2, M region locus 3)
- Snap23 (synaptosomal-associated protein 23)
- Men1 (multiple endocrine neoplasia 1)
- Plxna1 (plexin A1)
- Rps6 (ribosomal protein S6)
- Otud5 (OTU domain containing 5)
- Apbb1ip (amyloid beta precursor protein binding family B member 1 interacting protein)
- Tyrobp (TYRO protein tyrosine kinase binding protein)
- Batf (basic leucine zipper transcription factor, ATF-like)
